Organism: Homo sapiens
Source: Harmonizome dataset PFOCR Pathway Figure Associations 2023
Set type: pathway

Genes (11):
SPARC, DFFB, COL3A1, HTATIP2, TRIM71, ABCG2, PTPN12, MYC, ARAF, CAV2, CTNNB1

Gene list: PMC3158739__F1
Ingenuity pathway analysis (IPA) of CDF driven pathway changes in BxPC-3 cells (Pathway Figure Optical Character Recognition, )
Study: PMC3158739
Link: https://pfocr.wikipathways.org/figures/PMC3158739__F1.html
